Organism: Sus scrofa
Source: Gene Ontology annotations
Aspect: biological process
Evidence codes: IEA electronic annotation

Genes annotated directly (1):
- HAVCR2 (hepatitis A virus cellular receptor 2): involved in, IEA

GO term: negative regulation of interferon-alpha production
Any process that stops, prevents, or reduces the frequency, rate, or extent of interferon-alpha production.
Identifier: GO:0032687
Synonyms: down regulation of interferon-alpha production; down-regulation of interferon-alpha production; downregulation of interferon-alpha production
Parent terms: is a negative regulation of type I interferon production; is a regulation of interferon-alpha production
Regulates: negatively regulates interferon-alpha production
